Organism: Homo sapiens
Source: Harmonizome dataset DisGeNET Gene-Disease Associations
Set type: disease
Association: gene-disease associations curated from genetic association studies
Measurement: genetic association by data aggregation from genome-wide association and other genetic association studies

Genes (10):
TLR4 DHFR SPR SUMF2 MT1B EMP1 TNMD MTTP CYLD NT5C2

Set: Disease Caused By Shigella Sonnei
Link: https://www.disgenet.org/browser/0/1/0/C0302361
